Gene set: zonula adherens maintenance (GO:0045218)
Species: Danio rerio
Database: FishEnrichr library GO Biological Process GeneRIF Predicted zscore
Set type: genes predicted for the term from their co-expression with genes already linked to it

Genes (100):
actn2b, adgra2, ahr2, akt2, amotl2a, aqp8a.1, bmp10, cav1, ccdc80, cemip2, col18a1a, dtnba, dusp6, dysf, ednraa, egfl7, ehd1b, eng, epas1b, epha4a, ephb4a, ephb4b, fbn3, fermt2, flt1,
fn1a, foxc1a, frem1b, gas6, gata4, gata5, gna12a, gsk3ba, heg1, hmcn2, hspb7, hspg2, igf2b, igf2bp1, il6st, inppl1a, itga5, itgb1a, jam3b, kank3, kcnh6a, kdm6ba, kdr, kdrl, klf6a,
krt8, lamb1a, ldb3a, ltbp3, macf1a, mcamb, mdka, mef2ca, meis1b, mical2a, mmp14b, mmp15a, mmp15b, msna, msrb3, myh10, myo18ab, myo1cb, myo1ea, net1, notch1b, notch3, nppa, nppb, pard6gb,
plod1a, popdc2, ppp2r3a, prdm5, qkia, rab11a, rhoua, rock2a, smad1, sox18, spry4, sptan1, tbx20, tbx2b, tgfb3, tie1, tmem88a, tnnt2a, tpm4a, trpv4, vclb, vgll4b, wwtr1, yap1, zeb1b
